# GO0032259 methylation

Organism: Mus musculus
Source: miEAA, miRWalk GO mature

microRNAs (30):
- mmu-miR-137-3p
- mmu-miR-125b-5p
- mmu-miR-7b-5p
- mmu-miR-15a-5p
- mmu-miR-26a-5p
- mmu-miR-19b-3p
- mmu-miR-136-5p
- mmu-miR-9-5p
- mmu-miR-214-3p
- mmu-miR-148a-3p
- mmu-miR-758-3p
- mmu-miR-324-3p
- mmu-miR-223-3p
- mmu-miR-29b-3p
- mmu-miR-29a-3p
- mmu-miR-541-5p
- mmu-miR-181a-5p
- mmu-miR-362-5p
- mmu-miR-17-5p
- mmu-miR-149-5p
- mmu-miR-425-5p
- mmu-miR-34b-5p
- mmu-miR-297a-5p
- mmu-miR-301b-3p
- mmu-miR-190a-5p
- mmu-miR-124-3p
- mmu-let-7b-5p
- mmu-miR-24-3p
- mmu-miR-340-5p
- mmu-miR-30e-5p
